Organism: Gallus gallus
Source: Gene Ontology annotations
Aspect: molecular function
Evidence codes: IBA biological aspect of ancestor; IEA electronic annotation

Genes annotated directly (1):
- AUH: enables, IBA; IEA

GO term: methylglutaconyl-CoA hydratase activity
Catalysis of the reaction: (S)-3-hydroxy-3-methylglutaryl-CoA = trans-3-methylglutaconyl-CoA + H2O.
Identifier: GO:0004490
Parent terms: is a hydro-lyase activity
